# abnormal choroid melanin granule morphology

Organism: Mus musculus
Source: Mouse Genome Informatics, Mammalian Phenotype annotations of single-gene genotypes

any structural anomaly of the pigment particles in the choroid

Genes whose perturbation gives this phenotype (3):
- Dtnbp1 (dystrobrevin binding protein 1): Dtnbp1<sdy>/Dtnbp1<sdy> PMID:12923531
- Kxd1 (KxDL motif containing 1): Kxd1<tm1Wli>/Kxd1<tm1Wli> PMID:22554196
- Pmel (premelanosome protein): Pmel<tm1.1Sson>/Pmel<tm1.1Sson> PMID:21949658

Identifier: MP:0010193
Parent terms: is a abnormal melanosome morphology; is a abnormal choroid melanocyte morphology
